Transcription factor: EHF (ETS homologous factor) (part 4 of 5)
Species: Homo sapiens
Database: UniBind robust binding sites
Method: ChIP-seq peaks with a well-placed motif match, within 1000 bases of a transcription start site; from most of the collection's experiments

Genes with a site, most supported first, continued:
ENSG00000215440, GNAS, CTSZ, ATP5F1E, ENSG00000289837, PRELID3B, PHACTR3, PPP1R3D, FAM217B, ENSG00000176659, ENSG00000228340, LOC105372703, MIR3195, LSM14B, ENSG00000289236, PSMA7, AL354836.1, RPL7P3, ENSG00000273812, ENSG00000289634, SLCO4A1, AL357033.1, AL357033.3, LINC00659, AL117379.1,
ENSG00000225978, HAR1B, ENSG00000274915, COL20A1, KCNQ2, STMN3, RTEL1, ENSG00000273154, ENSG00000290226, DNAJC5, MIR647, MIR1914, UCKL1, OPRL1, RGS19, LOC105377134, ABCC13, SAMSN1, ENSG00000288555, BTG3-AS1, AP000432.1, C21orf91, MRPL39, APP, ADAMTS1,
LINC01695, RWDD2B, CCT8, MAP3K7CL, AF124730.1, URB1, ENSG00000256073, PAXBP1, EPCIP-AS1, IFNGR2, GART, SON, DONSON, ENSG00000249209, ENSG00000237945, LOC124905013, RCAN1, ENSG00000288711, LINC00160, LINC01426, ENSG00000159216, CBR3, CBR3-AS1, CLDN14-AS1, ENSG00000289221,
ENSG00000223741, KCNJ15, HMGN1, GET1, GET1-SH3BGR, LINC00323, ENSG00000184012, RIPK4, ENSG00000289513, C2CD2, ENSG00000289322, RSPH1, RSPH1-DT, WDR4, AATBC, PFKL, CFAP410, AP001062.2, UBE2G2, ENSG00000236519, PTTG1IP, ENSG00000289009, ITGB2, LINC00316, LOC101928796,
COL6A1, HDHD5, HDHD5-AS1, MIR648, PEX26, AC016027.1, ENSG00000288683, ESS2, SLC25A1, UFD1, CDC45, TBX1, TXNRD2, RPL8P5, TRMT2A, RANBP1, ZNF74, CRKL, LINC01637, THAP7, THAP7-AS1, ENSG00000289564, MAPK1, IGLVIV-65, AC244250.1,
MIF, CABIN1, KIAA1671-AS1, CRYBB2P1, ASPHD2, HPS4, ENSG00000277941, RHBDD3, EWSR1, AP1B1, ENSG00000290778, NF2, MTFP1, PES1, MORC2, TUG1, SMTN, RNF185, MIR3928, LIMK2, ENSG00000213888, EIF4ENIF1, AL096701.4, PISD, BPIFC,
FBXO7, ENSG00000236054, Z82198.1, LARGE1, MB, APOL6, MYH9-DT, NCF4, MPST, TST, C1QTNF6, RAC2, CYTH4, LOC100506271, LGALS1, GCAT, MIR658, POLR2F-AS1, PLA2G6, TPTEP2-CSNK1E, ENSG00000291015, ENSG00000228620, ENSG00000286144, DDX17, JOSD1,
GTPBP1, APOBEC3A, LOC107985563, ENSG00000225720, LOC101927202, APOBEC3H, PDGFB, LOC124905119, RPL3, SNORD43, ATF4, TMA7B, SLC25A17, ST13, XPNPEP3, PHF5A, ACO2, DESI1, XRCC6, CCDC134, NAGA, Z99716.2, SMDT1, RRP7A, TSPO,
EFCAB6, EFCAB6-DT, SAMM50, ENSG00000224856, NUP50, NUP50-DT, KIAA0930, SIRAL2, LOC124905134, ENSG00000231711, ENSG00000182257, AL121672.3, ENSG00000241990, CERK, TBC1D22A, TRCR1, TYMP, ARSA, ENSG00000289244, ENSG00000144455, ITPR1, ITPR1-DT, EGOT, BHLHE40, EDEM1,
AC026202.2, AC026202.3, MIR4790, RAD18, RPUSD3, EMC3, ENSG00000180385, ENSG00000291224, TATDN2, ENSG00000289763, HRH1, TIMP4, MKRN2OS, TMEM40, HDAC11, HDAC11-AS1, ENSG00000228242, ENSG00000290044, CCDC174, NR2C2, FGD5-AS1, HACL1, BTD, AC090953.2, DPH3,
OXNAD1, RFTN1, C11orf98P3, UBE2E1, ENSG00000223791, THRB, ENSG00000228791, EOMES, CMC1, LINC01985, TGFBR2, KLHL25P1, STT3B, ENSG00000288926, OSBPL10, ZNF860, GPD1L, CMTM8, AC097639.1, CMTM6, CNOT10, GLB1, TMPPE, UBP1, CLASP2,
MLH1, EPM2AIP1, LRRFIP2, ENSG00000290046, DLEC1, ACAA1, MYD88, CSRNP1, LOC105377035, SLC25A38, AC104850.2, ZNF619, ZNF621, ENSG00000289169, TRAK1, SEC22C, NKTR, HIGD1A, ENSG00000280571, ENSG00000271192, TCAIM, AC104187.1, C3orf86P, ZKSCAN7, ZNF35,
ZNF501, KIAA1143, KIF15, CDCP1, CCR1, LRRC2, NBEAL2, PTPN23, PTPN23-DT, SMARCC1, DHX30, MAP4, CCDC51, TMA7, ENSG00000164053, SHISA5, COL7A1, PRKAR2A, PRKAR2A-AS1, SLC25A20, ARIH2, ARIH2OS, QARS1, RHOA, TCTA,
ENSG00000290318, NICN1, ENSG00000283189, DAG1, AMIGO3, GMPPB, INKA1, UBA7, RBM6, IFRD2, RASSF1, RASSF1-AS1, AC096920.1, MANF, ENSG00000288988, IQCF1, PARP3, RRP9, ABHD14B, ENSG00000272762, ACY1, DUSP7, PHF7, BAP1, UQCC5,
NEK4, PRKCD, ACTR8, SELENOK, ENSG00000289063, AC121764.1, IL17RD, SLMAP, AC119424.1, CEP15, PTPRG-AS1, ATXN7, SCAANT1, PRICKLE2, LINC02040, EOGT, ARL6IP5, ENSG00000239263, FOXP1, LOC105377155, AC134508.1, CNTN3, GBE1, LINC03214, TMEM183AP5,
CHMP2B, PROS1, ARL13B, STX19, CRYBG3, ENSG00000282527, RIOX2, CPOX, AC078828.1, FILIP1L, TBC1D23, TOMM70, LNP1, TFG, SENP7, ENSG00000175841, RDUR, CBLB, ENSG00000288848, ENSG00000242759, DUBR, BBX, CIP2A, DZIP3, NECTIN3,
ENSG00000242242, ZBED2, PLCXD2, PHLDB2, AC117509.1, ABHD10, ENSG00000242770, NEPRO-AS1, SPICE1, ENSG00000285943, SIDT1, ATP6V1A, AC108693.2, GRAMD1C, QTRT2, CCDC191, B4GALT4, ARHGAP31, ARHGAP31-AS1, TMEM39A, RPL10P7, GSK3B-DT, NDUFB4, RABL3, GTF2E1,
POLQ, HCLS1, FAM162A, MIX23, KPNA1, LOC107984000, PARP14, SLC49A4, HSPBAP1, SEC22A, UMPS, ENSG00000288713, ENSG00000280042, HEG1, OSBPL11, CHCHD6, ENSG00000289641, ENSG00000290035, SEC61A1, RNU2-37P, RUVBL1-AS1, EEFSEC, ENSG00000244300, ENSG00000239405, ACAD9,
ACAD9-DT, AC108673.2, COPG1, MBD4, IFT122, TMCC1, LINC02014, AC130888.1, PIK3R4, AC097105.1, GSTO3P, ASTE1, NEK11, NUDT16, NUDT16-DT, MRPL3, LOC105374114, UBA5, ACAD11, NPHP3, NPHP3-AS1, NPHP3-ACAD11, RYK, ENSG00000214289, AMOTL2,
MSL2, STAG1, STAG1-DT, NCK1, NCK1-DT, IL20RB, DBR1, ARMC8, CEP70, PIK3CB, MRPS22, SLC25A36, ZBTB38, ENSG00000279147, TRPC1, ENSG00000241592, CHST2, SLC9A9, DIPK2A, ENSG00000244358, PLOD2, PLSCR4, PLSCR2, HLTF, HLTF-AS1,
AC093001.2, WWTR1, WWTR1-AS1, RNF13, PFN2, TSC22D2, ERICH6, ERICH6-AS1, GPR87, P2RY1, AC117394.2, ENSG00000289885, DHX36, MME, PLCH1, AC104472.1, GMPS, LEKR1, LINC02029, LINC00880, RNA5SP146, AC092944.1, GFM1, LXN, MFSD1,
AC080013.5, IQCJ-SCHIP1, AC092943.2, SCHIP1, IFT80, SMC4, TRIM59, TRIM59-IFT80, KPNA4, KRT8P12, ENSG00000260572, B3GALNT1, NMD3, SRP14P5, ZBBX, SERPINI1, GOLIM4, AC069243.1, TERC, Telomerase-vert, MYNN, PHC3, SKIL, AC026316.2, TNIK,
ENSG00000279673, NCEH1, AC108667.2, LINC00501, LINC02015, ZMAT3, GNB4, ACTL6A, H3P13, USP13, CCDC39-AS1, CCDC39, DNAJC19, SOX2-OT, AC084211.1, ENSG00000238837, MCCC1, B3GNT5, AP2M1, ABCF3, MIR1224, PSMD2, EIF4G1, POLR2H, MAGEF1,
LOC107986163, EHHADH, MIR5588, MAP3K13, TRA2B, NMRAL2P, ETV5, DNAJB11, TBCCD1, RPL39L, BCL6-AS1, BCL6, ENSG00000289331, ENSG00000290021, LPP, LPP-AS2, ENSG00000234076, IL1RAP, RN7SKP222, MB21D2, HES1, ENSG00000214145, ENSG00000233058, ENSG00000231770, TMEM44,
ENSG00000229334, ACAP2, PPP1R2, AC069213.1, ENSG00000282206, ENSG00000289929, TNK2, DYNLT2B, TM4SF19-AS1, ENSG00000272741, TM4SF19, ENSG00000273331, AC092933.2, ENSG00000232065, RNU6-646P, SENP5, ENSG00000289446, DLG1, DRC9, RPL35A, ZNF718, SLC49A3, MAEA, LETM1, POLN,
HAUS3, ENSG00000290263, TNIP2, SH3BP2, NOP14, GRK4, ENSG00000248840, TMEM128, ENSG00000289032, LYAR, ZBTB49, STX18, STX18-AS1, STK32B, MAN2B2, MRFAP1, MRFAP1L2, LINC02482, MRFAP1L1, BLOC1S4, ENSG00000287331, SLC2A9, HS3ST1, CPEB2, CC2D2A,
ZBED11, ENSG00000288606, FGFBP1, LAP3, MED28, MED28-DT, NCAPG, DCAF16, LCORL, PACRGL, ENSG00000289201, ATP5MGP3, CCDC149, ZCCHC4, SMIM20, RBPJ, STIM2, STIM2-AS1, LINC02261, ENSG00000288940, RELL1, ENSG00000231160, TMEM156, RFC1, PDS5A,
AC095057.4, LINC02265, RNU7-74P, RBM47, RNA5SP160, RPS2P21, GUF1, GNPDA2, COMMD8, LOC107986277, ATP10D, ENSG00000286294, NFXL1, TXK, SLAIN2, FRYL, OCIAD1, OCIAD2, LRRC66, SNORA26, DANCR, LOC107986281, MIR4449, AC104066.4, SCFD2,
FIP1L1, ENSG00000282278, CHIC2, SRD5A3-AS1, CLOCK, ENSG00000272969, CEP135, EXOC1-AS1, SRP72, ENSG00000289393, IGFBP7-AS1, ADGRL3, EPHA5, EPHA5-AS1, ENSG00000236562, TMPRSS11F, FTLP10, YTHDC1, UGT2B7, SULT1E1, STATH, RNU6-520P, RUFY3, RNU6-784P, AC009570.1,
MOB1B, MOB1B-AS1, COX18, CXCL8, MTHFD2L, AC093677.2, EPGN, AREG, USO1, NAAA, NUP54, ENSG00000286074, SHROOM3, SEPTIN11, ENSG00000289586, CCNG2, LOC101928893, ANTXR2, CFAP299, PRKG2, COQ2, HPSE, GPAT3, ARHGAP24, AFF1,
C4orf36, HSD17B11, DMP1-AS1, PKD2, AC131944.1, TIGD2, SNCA, SNCA-AS1, SMARCAD1, SMARCAD1-DT, PDLIM5, ENSG00000289532, TSPAN5, ENSG00000260641, EIF4E, AC019131.1, ADH4, MTTP, TRMT10A, AC097459.1, ENSG00000286124, SLC39A8, RPL21P49, AC004053.1, PPA2,
TBCK, AIMP1, PAPSS1, HADH, CYP2U1-AS1, COL25A1, COL25A1-DT, MCUB, PLA2G12A, AP1AR, ENSG00000260526, TIFA, ALPK1, NEUROG2, NEUROG2-AS1, ARSJ, SNHG8, ENSG00000291201, METTL14, METTL14-DT, USP53, ENSG00000178636, AC093752.2, MAD2L1, ENSG00000250938,
PRDM5, TNIP3, QRFPR, EXOSC9, CCNA2, BLTP1, AC053545.1, BBS12, ENSG00000224786, NUDT6, ENSG00000251526, LINC01091, ANKRD50, PLK4, MFSD8, ABHD18, AC078850.2, JADE1, AC082650.2, PCDH10, PCDH10-DT, SLC7A11, LINC00499, ELF2, NDUFC1,
NAA15, RAB33B, RAB33B-AS1, ENSG00000145391, AC112236.2, MAML3, SCOC, ENSG00000196951, TBC1D9, ENSG00000273472, NOAZFP, INPP4B, GAB1, AC097658.3, OTUD4, SMAD1, C4orf51, ZNF827, LSM6, ENSG00000288998, AC092435.1, EDNRA, ARHGAP10, NR3C2, RPS3A,
FHIP1A-DT, FHIP1A, AC093599.1, TRIM2, ENSG00000288637, MND1, TMEM131L, DCHS2, PLRG1, CTSO, ENSG00000287226, TMA16, MSMO1, TLL1, SPOCK3, DDX60L, PALLD, RPL9P16, ENSG00000279384, SH3RF1, ENSG00000229204, ENSG00000198948, AADAT, HMGB2, SAP30,
FBXO8, CEP44, SPCS3, ENSG00000289149, AGA, LINC01098, CDKN2AIP, TRAPPC11, RWDD4, ENSG00000227765, ACSL1, SNX25, CFAP97, LRP2BP, ANKRD37, TLR3, CYP4V2, FLJ38576, RNU6-1055P, F11-AS1, TRIML2, SLC9A3-OT1, ENSG00000225138, CLPTM1L, ENSG00000279908,
MRPL36, AC025187.1, ICE1-DT, MTRR, FASTKD3, SEMA5A, SNHG18, ENSG00000271980, CMBL, MARCHF6, MARCHF6-DT, DNAH5, TRIO, OTULIN, OTULIN-DT, FBXL7, RETREG1, MYO10, TAF11L3, ENSG00000249359, GUSBP1, C5orf22, DROSHA, GOLPH3, ENSG00000272086,
RNU6-1079P, MTMR12, ZFR, TMEM183AP2, SUB1, NPR3, LOC124900637, AMACR, ENSG00000289791, LOC124900957, RAI14, DNAJC21, IL7R, SLC1A3, NIPBL, NIPBL-DT, EGFLAM-AS1, AC008964.1, DAB2, PTGER4, ENSG00000289540, TTC33, PRKAA1, ENSG00000288911, ENSG00000248668,
AC034222.2, FBXO4, GHR, AC008945.2, AC008875.3, ENSG00000286656, ENSG00000289206, ANXA2R, NIM1K, HMGCS1, ENSG00000188850, NNT, ENSG00000248092, MRPS30, ISL1-DT, ISL1, PELO-AS1, ITGA2-AS1, FST, NDUFS4, ENSG00000249069, ENSG00000280159, ESM1, AC034238.2, MCIDAS,
CCNO, CCNO-DT, MTREX, DHX29, IL6ST, IL6ST-DT, SETD9, AC008937.1, GPBP1, ENSG00000289152, PDE4D-AS1, LINC02057, LOC105378998, KIF2A, ENSG00000288643, DIMT1, IPO11, ENSG00000236068, ENSG00000248288, PPWD1, CENPK, TRIM23, TRAPPC13, SHLD3, NLN,
SGTB, SREK1, AC025442.1, MAST4, ENSG00000229666, TILRLS, PIK3R1, ENSG00000248884, AC093523.1, SLC30A5, CENPH, ENSG00000280187, KGD4, CDK7, AK6, RAD17, TAF9, GTF2H2C, MAP1B, ENSG00000285804, MRPS27, PTCD2, ENSG00000244061, ANKRA2, UTP15,
ARHGEF28, ENC1, HEXB, GCNT4, HMGCR, AC008897.2, CERT1, POLK, ENSG00000289924, HMGB1P35, WDR41, SCAMP1, SCAMP1-AS1, ARSB, MTX3, SERINC5, ENSG00000288741, ZFYVE16, ENSG00000289317, FAM151B, FAM151B-DT, MSH3, DHFR, ZCCHC9, CKMT2-AS1,
ATG10, ST13P12, VCAN, AC008539.1, CCNH, ENSG00000285190, CETN3, CETN3-AS1, POLR3G, MBLAC2, LYSMD3, ARRDC3, NR2F1-AS1, NR2F1, MIR2277, SLF1, KIAA0825, AC025766.1, MCTP1, ARSK, SKIC3, RHOBTB3, AC008840.1, ENSG00000250362, CAST,
AC020900.1, ERAP1, ERAP2, FAM174A, FAM174A-DT, PAM, NUDT12, EFNA5, MAN2A1, ENSG00000271849, ENSG00000248966, WDR36, AC008572.1, CAMK4, STARD4, STARD4-AS1, ENSG00000224032, SNORA13, APC, DCP2, PGGT1B, AC008494.3, COMMD10, ENSG00000271918, DTWD2,
DMXL1, ENSG00000249494, TNFAIP8, HSD17B4, ZNF474, ENSG00000247311, SNX24, PPIC, ENSG00000249996, ZNF608, GRAMD2B, PHAX, LMNB1, LMNB1-DT, MARCHF3, CSF2, AC063976.1, P4HA2, PDLIM4, SLC22A4, ENSG00000197536, ENSG00000283782, IRF1, KIF3A, SEPTIN8,
GDF9, UQCRQ, AFF4, AFF4-DT, HSPA4, AC113410.4, ENSG00000279691, C5orf15, PPP2CA, MIR3661, ENSG00000270177, ENSG00000272772, UBE2B, ENSG00000273345, JADE2, SAR1B, SEC24A, DDX46, C5orf24, PCBD2, ENSG00000279799, PITX1-AS1, MACROH2A1, AC026691.1, TGFBI,
KLHL3, FAM13B, ENSG00000246323, RNU6-1148P, BRD8, KIF20A, CDC23, CDC25C, ENSG00000120709, KDM3B, HSPA9, SIL1, ENSG00000280987, SNHG4, SNORA74D, MATR3, PAIP2, SPATA24, ENSG00000254363, CYSTM1, ANKHD1, ANKHD1-EIF4EBP3, APBB3, SLC35A4, CD14,
TMCO6, IK, NDUFA2, MIR3655, VTRNA1-1, ENSG00000292256, VTRNA1-2, VTRNA1-3, PCDHA8, PCDHA12, ENSG00000278915, PCDHA13, ENSG00000278901, PCDHAC1, PCDHAC2, AC010223.1, PCDHGB2, PCDHGC3, PCDHGC5, ARAP3, RNF14, GNPDA1, FGF1, ARHGAP26, YIPF5,
KCTD16, PRELID2, DPYSL3, ADRB2, SH3TC2, MIR584, SH3TC2-DT, AFAP1L1, PCYOX1L, ENSG00000253618, CSNK1A1, ARHGEF37, RNU6-588P, PPARGC1B, ENSG00000241907, SYNPO, DCTN4, GM2A, SLC36A1, AC011337.1, FAT2, CLMAT3, SPARC, G3BP1, ATOX1,
LOC100652758, MFAP3, FAM114A2, FAXDC2, HAVCR2, MED7, SOX30, C5orf52, THG1L, CLINT1, AC025437.4, AC025437.5, LOC124901122, EBF1, RNF145, LINC01932, IL12B, ENSG00000249738, LINC01847, TTC1, PWWP2A, CCNJL, C1QTNF2, PTTG1, ATP10B,
AC011363.1, CCNG1, ENSG00000254186, HMMR, MAT2B, AC008662.1, ENSG00000253978, PANK3, INSYN2B, LINC01366, RANBP17, NPM1, STK10, AC008429.3, RPL26L1, RPL26L1-AS1, RNA5SP200, STC2, MSX2, CEP192P1, KIAA1191, NOP16, HIGD2A, FAF2, CDHR2,
UIMC1, RAB24, PRELID1, MXD3, RGS14, PRR7, ENSG00000246334, DDX41, TMED9, NHP2, ENSG00000289726, HNRNPAB, PHYKPL, ZNF354B, ZNF354C, RUFY1, CANX, HMGB3P22, SQSTM1, TRIM7, AC008443.9, TRIM41, SNORD96A, TRIM52, ENSG00000248275,
DUSP22, ENSG00000287265, AL033381.3, FOXQ1, MYLK4, MIR4645, PSMG4, AL445309.1, ENSG00000219992, AL138831.2, ENSG00000288904, AL034376.2, RPP40, LYRM4-AS1, AL031123.2, LOC105374901, AL139095.5, SSR1, DSP, DSP-AS1, SNRNP48, BLOC1S5, BLOC1S5-TXNDC5, EEF1E1, LOC105374910,
ENSG00000265818, AL138885.2, AL138885.3, TMEM14C, TMEM14B, TMEM14B-DT, ENSG00000272162, MAK, SMIM13, PAGE4P1, ADTRP, AL157373.2, RANBP9, JARID2, JARID2-AS1, MYLIP, ENSG00000289863, KIF13A, TPMT, DEK, RNF144B, CDKAL1, SOX4, LOC105374971, KIAA0319,
AL160400.1, CMAHP, LINC02980, H1-1, H4C2, H3C3, HFE, H4C3, H2BC5, ENSG00000283064, H4C4, ENSG00000216331, H2BC7, H2BC8, H2AC8, H1-3, H2AC9P, H2BC9, H3C7, H3C8, H4C8, ENSG00000289447, H3C9P, LOC101928743, BTN3A2,
BTN2A3P, BTN3A3, HCG11, HMGN4, ZNF322, LINC00240, ENSG00000287966, POM121L2, ZNF184, AL021918.5, AL021918.3, H2BC13, H2AC13, ENSG00000217862, H3C10, H4C11, H4C12, H2BC15, H2AC15, H3C11, H2BC17, H2AC17, ZNF165, AL121944.1, ZSCAN16,
ENSG00000226314, ZSCAN23, SCAND3, SCAND3-AS1, LINC01623, RN7SL471P, ZNF311, HLA-F, ENSG00000225864, AL645939.4, AL645939.5, ENSG00000270896, ENSG00000176998, HLA-V, HLA-H, ENSG00000230521, RPP21, ENSG00000229068, PRR3, GNL1, DHX16, PPP1R18, NRM, MDC1, TUBB,
DDR1, GTF2H4, ENSG00000288473, MUC21, TCF19, CCHCR1, ENSG00000228432, HLA-B, AL671883.3, MICB, ENSG00000256851, C6orf47, GPANK1, CSNK2B, ABHD16A, MSH5, MSH5-SAPCD1, VWA7, SNORD48, SNHG32, CFB, WHR1, DXO, FKBPL, PRRT1,
PPT2, PPT2-EGFL8, LOC100507547, ENSG00000285085, AGPAT1, RNF5, MIR6833, GPSM3, ENSG00000225914, PSMB8-AS1, PSMB8, PSMB9, LINC03219, ENSG00000289559, HLA-DMA, ENSG00000248993, AL645941.1, COL11A2P1, ENSG00000230313, HCG25, TAPBP, BAK1, ITPR3, MIR3934, UQCC2,
LEMD2, HMGA1, NUDT3, RPS10, RPS10-NUDT3, SPDEF, ILRUN, ILRUN-AS1, BLTP3A, PPARD, RPL10A, MIR7111, FKBP5, STK38, SRSF3, CDKN1A, DINOL, PPIL1, TBC1D22B, TMEM217, TMEM217B, CMTR1, CCDC167, MDGA1, BTBD9,
ENSG00000281969, NFYA, TREM1, MDFI, ENSG00000124593, USP49, BYSL, MED20, ENSG00000288721, CCND3, TAF8, MRPS10, TRERF1, ATP6V0CP3, PEX39, PEX6, KLHDC3, MEA1, PTK7, SRF, ZNF318, ENSG00000287055, GTPBP2, VEGFA, AL136131.3,
ENSG00000231881, SLC35B2, NFKBIE, AARS2, SUPT3H, CYP39A1, SLC25A27, ADGRF1, ENSG00000270761, ADGRF4, PTCHD4, AL353138.1, C6orf141, EFHC1, LOC730101, TMEM14A, GSTA4, RN7SK, CILK1, FBXO9, LOC128031835, ELOVL5, LINC01564, ENSG00000231441, KIAA1586,
ZNF451, LINC00680, LOC101927293, ENSG00000283352, PTP4A1, AL135905.1, LOC128125822, SCAT8, FAM135A, FAM135A-AS1, SMAP1, OGFRL1, MIR4282, KHDC1, ENSG00000290002, CGAS, MTO1, EEF1A1, ENSG00000229862, CDC50A, TMEM30A-DT, HTR1B, IRAK1BP1, HMGN3, HMGN3-AS1,
LCA5, AL391840.3, SH3BGRL2, TTK, TENT5A, IBTK, TPBG, ENSG00000286875, DOP1A, PGM3, RWDD2A, PRSS35, CEP162, NT5E, ENSG00000280232, SNHG5, ZNF292, LOC124901355, SLC35A1, CNR1, PM20D2, PM20D2-AS1, LYRM2, ENSG00000226455, RN7SKP110,
MAP3K7, MANEA, MANEA-DT, UFL1, ENSG00000233797, GPR63, NDUFAF4, MMS22L, MIR2113HG, CCNC, ASCC3, ENSG00000260000, HACE1, ENSG00000271099, CRYBG1, ENSG00000289020, LINC02532, PDSS2, SEC63, ENSG00000272476, AFG1L, FOXO3, SMPD2, PPIL6, ZBTB24,
ZBTB24-DT, FIG4, AK9, ENSG00000286691, ENSG00000217041, GTF3C6, RPF2, SLC60A2, SLC60A2-DT, Z99289.3, LINC02541, ENSG00000289925, HDAC2, NT5DC1, LOC124901385, TRAPPC3L, CALHM5, RWDD1, ENSG00000289304, RSPH4A, ZUP1, DCBLD1, GOPC, CEP85L, FAM184A,
ENSG00000218180, SERINC1, PKIB, ENSG00000279114, NCOA7, CENPW, RNF146, PTPRK, ENSG00000289190, L3MBTL3, CCN2, LINC01013, VNN3P, SLC18B1, ENSG00000290029, LINC03002, HBS1L, LOC124901405, PDE7B-AS1, MAP7, MAP7-AS1, ENSG00000286646, PEX7, IFNGR1, ENSG00000230533,
ARFGEF3, LINC02941, HIVEP2, ENSG00000232618, ENSG00000229017, PEX3, ADAT2, FUCA2, PHACTR2, LTV1, STX11, UTRN, FBXO30, EPM2A-DT, SHPRH, ENSG00000289851, SASH1, PPIL4, LATS1, LOC645967, LRP11-AS1, LRP11, RAET1E-AS1, RAET1E, ENSG00000285991,
RAET1G, ULBP1, PPP1R14C, LOC124901527, PLEKHG1, AL450344.3, ZBTB2, FBXO5, AL080276.2, IPCEF1, TFB1M, ZDHHC14, AL117344.2, SNX9, SERAC1, GTF2H5, TMEM181, DYNLT1, EZR, EZR-AS1, AL627422.2, LINC02901, LOC124901449, WTAP, IGF2R,
LPAL2, MAP3K4-AS1, ENSG00000270419, AL445307.1, Z97205.1, SFT2D1, LOC100289495, MPC1, ENSG00000261420, RPS6KA2, ENSG00000289838, AFDN, ENSG00000226445, LINC00574, AL596442.2, FAM120B, PSMB1, AC093627.3, SUN1, TMEM184A, PSMG3, PSMG3-AS1, MAD1L1, NUDT1, MRM2,
ENSG00000286192, SNX8, IQCE, RNF216P1, RBAK, RBAK-RBAKDN, RBAKDN, ENSG00000290091, LINC02983, FBXL18, ACTB, FSCN1, RNF216, CCZ1, AIMP2, PMS2, ZDHHC4, ZNF12, ENSG00000290835, MIOS, ENSG00000272894, ICA1, ENSG00000229970, ENSG00000244239, PHF14,
TMEM106B, SCIN, ARL4A, ETV1, ANKMY2, AGR2, AC006482.1, POLR1F, ITGB8, SP8, RAPGEF5, ENSG00000105889, IL6, IL6-AS1, SNORD93, KLHL7, ENSG00000230658, MALSU1, TRA2A, OSBPL3, CYCS, CBX3, HNRNPA2B1, SNX10, SNX10-AS1,
LINC02981, HOXA4, HOXA5, HOXA6, HOXA-AS3, HOXA7, HOXA10, HOXA10-HOXA9, HOXA11, HOXA11-AS, ENSG00000273961, ENSG00000276496, ENSG00000278334, ENSG00000278020, ENSG00000243766, ENSG00000276609, ENSG00000278708, ENSG00000277553, HIBADH, JAZF1, ENSG00000234336, CPVL, CHN2, AC004593.2, ENSG00000225264,
DPY19L2P3, FKBP14, PLEKHA8, ZNRF2, NOD1, GGCT, AC004691.1, PDE1C, ENSG00000237004, KBTBD2, BBS9, ENSG00000228015, AC007350.1, ENSG00000287249, HERPUD2, HERPUD2-AS1, SEPTIN7, SEPTIN7-DT, ELMO1, EPDR1, STARD3NL, ENSG00000106540, AC004837.3, RN7SL496P, MPLKIP,
INHBA, GLI3, C7orf25, PSMA2, MRPL32, ENSG00000256646, POLR2J4, ENSG00000273432, ENSG00000290872, MIR6838, TMED4, ZMIZ2, PURB, AC004854.2, MYO1G, SNHG15, CCM2, NACAD, SEPTIN7P2, ENSG00000291208, LOC730338, AC004870.2, LINC03211, HUS1, ZPBP,
ENSG00000287521, ENSG00000280890, LANCL2, VOPP1, AC099681.2, ZNF713, ENSG00000249773, CCT6A, PSPH, SUMF2, ZNF736, ZNF680, BNIP3P11, ZNF138, ERV3-1, ENSG00000239985, CCT6A3P, ENSG00000289108, ZNF92, CCT6P1, LINC03006, CCT6A2P, VKORC1L1, ASL, GTF2IP9,
KCTD7, ENSG00000284461, ENSG00000289177, GTF2IRD1P1, ENSG00000230295, TYW1B, POM121, BAZ1B, BCL7B, TBL2, ENSG00000225969, CLDN4, ELN-AS1, LIMK1, RFC2, GTF2I, GTF2IRD2B, ENSG00000242073, POM121C, PMS2P3, RNU6-863P, ENSG00000290729, ENSG00000289059, YWHAG, RSBN1L,
APTR, PHTF2, TMEM60, GNAI1, AC003988.1, SEMA3C, EIF4EP4, PCLO, SEMA3A, RPL7P30, ELAPOR2, TMEM243, TP53TG1, ENSG00000273623, ENSG00000276185, DBF4, SLC25A40, STEAP1, CLDN12, ENSG00000273299, AC002456.1, CDK14, AC079760.1, CDK6, SAMD9,
SAMD9L, VPS50, TFPI2, ENSG00000234695, ENSG00000278388, GNG11, BET1, SLC25A13, RNU6-532P, ASNS, BRI3, SMURF1, ARPC1A, ENSG00000284292, LOC105375421, ARPC1B, ATP5MF, ATP5MF-PTCD1, ZBED8L, ZNF655, ENSG00000272647, CYP3A51P, TRIM4, ZSCAN21, TAF6,
CNPY4, STAG3, GPC2, PMS2P1, ENSG00000272752, ENSG00000290682, PPP1R35, PPP1R35-AS1, AC092849.2, ENSG00000225807, LRCH4, FBXO24, PCOLCE-AS1, MOSPD3, POP7, EPHB4, SLC12A9, SLC12A9-AS1, TRIP6, MIR6875, UFSP1, MUC12-AS1, TRIM56, VGF, PLOD3,
ZNHIT1, IFT22, CUX1, AC005086.2, SH2B2, PRKRIP1, ENSG00000290830, POLR2J3-UPK3BL2, POLR2J3, FBXL13, ARMC10, NAPEPLD, ENSG00000235354, SRPK2, RINT1, SYPL1, CTB-30L5.1, CCDC71L, DUS4L, COG5, DUS4L-BCAP29, DLD, LOC124901861, PNPLA8, IMMP2L,
IFRD1, LOC128031837, ENSG00000288640, TES, ENSG00000279086, CAV2, MET, CFTR, LSM8, RNA5SP241, AASS, ENSG00000224897, GRM8, SND1, ENSG00000240790, RBM28, RNU7-27P, IMPDH1, ENSG00000242588, CALU, ATP6V1F, FLNC-AS1, STRIP2, ZC3HC1, KLHDC10,
TMEM209, SSMEM1, CPA4, MEST, ENSG00000277269, COPG2, AC234644.2, LINC00513, LINC-PINT, MKLN1, MKLN1-AS, CHCHD3, EXOC4, SLC35B4, ENSG00000273297, AKR1B1, BPGM, CALD1, AGBL3, CNOT4, NUP205, CREB3L2, TRIM24, ZC3HAV1L, ZC3HAV1,
IFT56, RNU1-58P, RAB19, NDUFB2, NDUFB2-AS1, DENND11, TRBV7-3, CASP2, ENSG00000231840, ZYX, FAM131B-AS2, ENSG00000270729, ENSG00000290816, CUL1, ENSG00000286171, AC073140.2, RNY4, RNY3, RNY1, GHET1, PDIA4, ZNF212, REPIN1, GIMAP2, AGAP3,
ENSG00000241456, RHEB, ENSG00000290095, ENSG00000239911, KMT2C, INSIG1, INSIG1-DT, RBM33, RBM33-DT, AC009403.2, RNF32, RNF32-DT, LMBR1, DNAJB6, ENSG00000289418, ARHGEF10, ENSG00000289473, CLDN23, PPP1R3B, ENSG00000253695, PINX1, XKR6, NEIL2, ENSG00000227203, FDFT1,
AC069185.1, ENSG00000253257, C8orf48, ENSG00000253496, ENSG00000289145, CSGALNACT1-AS1, INTS10, POLR3D, MIR320A, PIWIL2, ENSG00000254064, EGR3, RHOBTB2, TNFRSF10B, TNFRSF10D, TNFRSF10A, TNFRSF10A-DT, CHMP7, ENSG00000254002, DOCK5, ENSG00000287185, MIR6876, DPYSL2, CCDC25, RNU6-1276P,
ESCO2, FBXO16, DUSP4, ENSG00000285601, LOC101929470, ENSG00000289334, GTF2E2, PPP2CB, WRN, PURG, RNF122, AC092818.1, LINC01605, ZNF703, ERLIN2, LOC102723701, PLPBP, BRF2, EIF4EBP1, ASH2L, PLPP5, LETM2, AC087623.3, GOLGA7, GINS4,
GPAT4, ENSG00000253133, AP3M2, AC103724.3, PLAT, SLC20A2, SMIM19, ENSG00000253186, LINC00293, CEBPD, PRKDC, RNU6-519P, RNA5SP531, SNAI2, ENSG00000288761, AC013701.2, PCMTD1, ENSG00000228801, AC064807.3, AC113194.1, RGS20, TCEA1, LYPLA1, RNU6ATAC32P, LOC105375840,
SDR16C5, UBXN2B, NSMAF, CHD7, ASPH, MIR4470, LINC00251, AC084082.1, RRS1, RRS1-DT, ENSG00000245910, CSPP1, SULF1, LACTB2, XKR9, ENSG00000285579, RDH10-AS1, CRISPLD1, ZFHX4, ZFHX4-AS1, PEX2, ENSG00000288756, LOC124901966, AC009812.1, RNU7-174P,
ZNF704, LOC105375924, FABP5, ENSG00000254027, FABP4, ZFAND1, CHMP4C, SNX16, LRRCC1, CA13, ENSG00000258256, CA2, ENSG00000253549, MMP16, ENSG00000253553, NBN, LOC124906712, PIP4P2, TRIQK, TMEM67, AC084346.1, PDP1, MIR378D2HG, MIR378D2, FSBP,
VIRMA, VIRMA-DT, DPY19L4, INTS8, CCNE2, NDUFAF6, MTDH, AP002982.2, POP1, RIDA, NIPAL2, STK3, RNF19A, NACA4P, AP001208.1, GRHL2, GRHL2-DT, ENSG00000289048, RRM2B, ENSG00000246263, UBR5, KLF10, FZD6, LOC105369147, OXR1,
ENSG00000253582, EMC2, SYBU, ENSG00000248050, RAD21, RAD21-AS1, MIR3610, MED30, ENSG00000254247, MAL2, CCN3, SNTB1, ENSG00000272502, ZHX2, AC016405.2, ENSG00000272384, DERL1, AC068228.3, ZHX1, RNF139, RNF139-DT, MIR4662B, MIR4662A, LINC00964, LOC105375743,
NSMCE2, WASHC5, TRIB1, ENSG00000253111, PCAT2, CCAT2, MYC, AC100822.1, LOC124902027, LOC101927822, ZFAT, AC083843.2, ENSG00000289405, KHDRBS3, TRAPPC9, ENSG00000280326, PTK2, DENND3, ENSG00000232722, ENSG00000289477, JRK, PSCA, LY6K, THEM6, LNCOC1,
MINCR, TOP1MT, ZC3H3, RN7SKP175, AC067930.8, GSDMD, EEF1D, ENSG00000181135, PUF60, ENSG00000287222, PLEC, PARP10, GPAA1, HGH1, MROH1, HSF1, BOP1, ADCK5, VPS28, TMEM276-ZFTRAF1, TMEM276, SLC33A2, RPL8, MIR6850, ZNF250,
ZNF16, C8orf33, KANK1-AS1, KANK1, SMARCA2, ENSG00000228322, CDC37L1, CDC37L1-DT, AK3, AL353151.2, PLGRKT, CD274, RIC1, INCR1, BRD10, MIR4665, RANBP6, GLDC, LINC02851, KDM4C, LURAP1L-AS1, LINC01235, ENSG00000289185, ENSG00000237137, CDCA4P1,
ZDHHC21, TTC39B, SNAPC3, PSIP1, SAXO1, RRAGA, DENND4C, AL591222.1, MLLT3, FOCAD-AS1, HACD4, CDKN2A, CDKN2B-AS1, AL449423.1, ELAVL2, AL161628.1, LOC105375992, TUSC1, AL451137.2, IFT74, PLAA, RNA5SP280, C9orf72, LINGO2, RIGI,
AL589642.2, DNAJA1, APTX, SMU1, NFX1, NOL6, ANKRD18B, PRSS3, UBE2R2, UBAP2, RN7SKP114, ENSG00000288949, NUDT2, KIF24, MYORG, RPP25L, DCTN3, SIGMAR1, IL11RA, CCL27, LOC730098, AL162231.2, ENSG00000261215, ENSG00000288583, ENSG00000279489,
SPATA31G1, VCP, FANCG, ATOSB, UNC13B, RUSC2, ENSG00000287287, ENSG00000288586, CCDC107, RMRP, TPM2, GBA2, RGP1, AL133410.2, AL133410.1, TMEM8B, HINT2, GNE, MELK, PAX5, GRHPR, DCAF10, SHB, ENSG00000180071, ENSG00000204860,
RNA5SP283, LINC01410, AL512625.3, AL512625.2, PABIR1, PTAR1, MAMDC2-AS1, SMC5, ENSG00000268364, ENSG00000289159, ABHD17B, C9orf85, LINC01504, ZFAND5, ENSG00000288865, LOC101927234, TMC1, TRPM6, PCSK5, VPS13A, VPS13A-AS1, PSAT1, TLE4, FRMD3-AS1, KIF27,
RMI1, AGTPBP1, LINC02872, AL353752.2, SPIN1, LINC02843, SEMA4D, ENSG00000285907, ENSG00000278382, ENSG00000229694, AL158071.4, ENSG00000290644, IARS1, ASPN, ZNF484, FAM120A, ENSG00000289031, PHF2, MIRLET7A1HG, SLC71A2, AL807757.2, ENSG00000158169, AL161729.2, PTCH1, ENSG00000237212,
ZNF367, PRXL2C, ZNF510, SLC71A3P, AL590705.1, ENSG00000254483, SUGT1P4-STRA6LP, TSTD2, NCBP1, TRMO, AL499604.1, ANP32B, TRIM14, CORO2A, TGFBR1, AL359710.1, STX17, ENSG00000255145, TEX10, SMC2, CT70, SLC44A1, FSD1L, FKTN, FKTN-AS1,
ZNF462, KLF4, ENSG00000289987, RPL31P43, AL358779.1, EPB41L4B, PTPN3, SVEP1, MUSK, ECPAS, PTGR1, DNAJC25, DNAJC25-GNG10, LRRC37A5P, GNG10, SHOC1, SUSD1, ENSG00000225513, KIAA1958, ENSG00000230185, ZFP37, RNF183, HDHD3, POLE3, C9orf43,
AKNA, AL138895.1, WHRN, TNFSF15, TNC, DELEC1, TLR4, ENSG00000285082, PSMD5, PHF19, CNTRL, RAB14, GSN, AL513122.2, STOM, LOC102723324, GGTA1, RBM18, MRRF, PTGS1, AL359636.1, AL359636.2, PDCL, RC3H2, ZBTB6,
ZBTB26, MIR600, LOC613206, NR6A1, ENSG00000289285, GOLGA1, PPP6C, HSPA5, HSPA5-DT, ENSG00000229582, AL356309.2, ZBTB43, ZBTB34, SLC2A8, ZNF79, SNORA65, LRSAM1, RPL12, TTC16, PTRH1, SH2D3C, ENG, AK1, SLC25A25, NAIF1,
AL360268.1, ENSG00000234771, BBLN, DNM1, CIZ1, GOLGA2, SWI5, GLE1, SPTAN1, LOC101929270, DYNC2I2, SET, ENSG00000234705, ZER1, ENDOG, SPOUT1, NUP188, DOLK, CRAT, AL353803.4, NTMT1, ENSG00000234789, PTGES, TOR1B, C9orf78,
USP20, ENSG00000224988, GPR107, ENSG00000289226, ASS1, EXOSC2, LOC128092248, FIBCD1, RAPGEF1, MED27, SETX, GTF3C4, DDX31, AL445645.1, RALGDS, SURF6, MED22, RPL7A, CACFD1, VAV2, WDR5, ENSG00000273249, ENSG00000279935, OLFM1, PPP1R26,
UBAC1, NACC2, LINC02846, TMEM250, DNLZ, SEC16A, C9orf163, NOTCH1, NALT1, MIR4674, AGPAT2, TMEM141, ENSG00000272896, RABL6, CCDC183-AS1, TRAF2, MIR4479, NPDC1, AL807752.3, MAN1B1, MAN1B1-DT, SSNA1, ANAPC2, TUBB4B, NELFB,
NRARP, EXD3, NOXA1, ENSG00000283411, EHMT1, ARRDC1-AS1, ENSG00000290585, CSF2RA, CD99P1, MIR6089, LINC03112, ARSD, PNPLA4, ENSG00000285679, TBL1X, SHROOM2, RNU6-800P, MID1, OFD1, TRAPPC2, GEMIN8, PIGA, CLTRN, CA5BP1, ZRSR2,
SYAP1, PPEF1, PHKA2, ENSG00000286724, SH3KBP1, ACOT9, CXorf58, APOO, EIF2S3, MID1IP1, ENSG00000289570, BCOR, CXorf38, ENSG00000287223, ENSG00000270069, ZNF674-AS1, ZNF674, RP2, ENSG00000288759, NDUFB11, RBM10, CDK16, ZNF41, ENSG00000196741, ARAF,
ENSG00000289890, ZNF81, RBM3, AC115618.1, AC231533.1, PQBP1, TIMM17B, SLC35A2, OTUD5, RNU6-722P, ENSG00000288908, GRIPAP1, PRAF2, WDR45, PRICKLE3, MAGED1, KDM5C, IQSEC2, SMC1A, RIBC1, ENSG00000235416, TSR2, APEX2, VCF2, RRAGB,
NBDY, SPIN3, SPIN4, LINC01278, EDA2R, RNU6-394P, OPHN1, YIPF6, ENSG00000289038, ENSG00000235382, KIF4A, PDZD11, DLG3, DLG3-AS1, SNX12, MED12, PIN4, HDAC8, ENSG00000285547, JPX, ENSG00000274430, ENSG00000276784, RLIM, UPRT, ABCB7,
BRWD3, LOC124905202, SH3BGRL, HMGN5, CHM, KAT7P1, DIAPH2-AS1, SRPX2, TIMM8A, LOC101928335, PSMD10, ATG4A, COL4A5, COL4A6, ACSL4, TMEM164, AMMECR1, PLS3, ENSG00000238066, WDR44, DOCK11, LONRF3, SLC25A5, SLC25A5-AS1, RPL39
